# amino acid activation

Organism: Homo sapiens
Source: Harmonizome dataset GO Biological Process Annotations 2015
Set type: biological process

The modification of an amino acid to an active form, for incorporation into a peptide, protein or other macromolecule. (Gene Ontology, GO_0043038)

Genes (48):
- AARS1 (alanyl-tRNA synthetase 1)
- AARS2 (alanyl-tRNA synthetase 2, mitochondrial)
- AIMP1 (aminoacyl tRNA synthetase complex interacting multifunctional protein 1)
- AIMP2 (aminoacyl tRNA synthetase complex interacting multifunctional protein 2)
- CARS1 (cysteinyl-tRNA synthetase 1)
- CARS2 (cysteinyl-tRNA synthetase 2, mitochondrial)
- DALRD3 (DALR anticodon binding domain containing 3)
- DARS1 (aspartyl-tRNA synthetase 1)
- DARS2 (aspartyl-tRNA synthetase 2, mitochondrial)
- EARS2 (glutamyl-tRNA synthetase 2, mitochondrial)
- EEF1E1 (eukaryotic translation elongation factor 1 epsilon 1)
- EPRS1 (glutamyl-prolyl-tRNA synthetase 1)
- FARS2 (phenylalanyl-tRNA synthetase 2, mitochondrial)
- FARSA (phenylalanyl-tRNA synthetase subunit alpha)
- FARSB (phenylalanyl-tRNA synthetase subunit beta)
- FDXACB1 (ferredoxin-fold anticodon binding domain containing 1)
- GARS1 (glycyl-tRNA synthetase 1)
- GATB (glutamyl-tRNA amidotransferase subunit B)
- GATC (glutamyl-tRNA amidotransferase subunit C)
- HARS1 (histidyl-tRNA synthetase 1)
- HARS2 (histidyl-tRNA synthetase 2, mitochondrial)
- IARS1 (isoleucyl-tRNA synthetase 1)
- IARS2 (isoleucyl-tRNA synthetase 2, mitochondrial)
- KARS1 (lysyl-tRNA synthetase 1)
- LARS1 (leucyl-tRNA synthetase 1)
- LARS2 (leucyl-tRNA synthetase 2, mitochondrial)
- MARS1 (methionyl-tRNA synthetase 1)
- MARS2 (methionyl-tRNA synthetase 2, mitochondrial)
- NARS1 (asparaginyl-tRNA synthetase 1)
- NARS2 (asparaginyl-tRNA synthetase 2, mitochondrial)
- PARS2 (prolyl-tRNA synthetase 2, mitochondrial)
- PPA1 (inorganic pyrophosphatase 1)
- PPA2 (inorganic pyrophosphatase 2)
- QARS
- QRSL1 (glutaminyl-tRNA amidotransferase subunit QRSL1)
- RARS1 (arginyl-tRNA synthetase 1)
- RARS2 (arginyl-tRNA synthetase 2, mitochondrial)
- SARS1 (seryl-tRNA synthetase 1)
- SARS2 (seryl-tRNA synthetase 2, mitochondrial)
- TARS1 (threonyl-tRNA synthetase 1)
- TARS2 (threonyl-tRNA synthetase 2, mitochondrial)
- TARS3 (threonyl-tRNA synthetase 3)
- VARS1 (valyl-tRNA synthetase 1)
- VARS2 (valyl-tRNA synthetase 2, mitochondrial)
- WARS1 (tryptophanyl-tRNA synthetase 1)
- WARS2 (tryptophanyl tRNA synthetase 2, mitochondrial)
- YARS1 (tyrosyl-tRNA synthetase 1)
- YARS2 (tyrosyl-tRNA synthetase 2)

Link: http://amigo.geneontology.org/amigo/term/GO:0043038
